Disease: inflammatory bowel disease 12
Species: Danio rerio
Database: Alliance of Genome Resources disease annotations
Description: An inflammatory bowel disease that has material basis in variation in the chromosome region 3p21.3.
Identifier: DOID:0110887
Synonyms: IBD12
Parent terms: is a monogenic disease; is a inflammatory bowel disease
Evidence codes: IEA electronic annotation

Associated genes (2):
- gnai2a (G protein subunit alpha i2a): implicated via orthology, IEA based on Gnai2 (Mmu)
- gnai2b (G protein subunit alpha i2b): implicated via orthology, IEA based on Gnai2 (Mmu)
